GO term: regulation of postsynaptic neurotransmitter receptor internalization
Species: Canis lupus familiaris
Database: Gene Ontology annotations
Description: Any process that modulates the frequency, rate or extent of endocytosis of neurotransmitter receptor at the postsynapse.
Identifier: GO:0099149
Synonyms: regulation of postsynaptic neurotransmitter receptor endocytosis
Parent terms: is a regulation of receptor internalization; is a regulation of biological quality
Regulates: regulates postsynaptic neurotransmitter receptor internalization
Aspect: biological process
Evidence codes: IBA biological aspect of ancestor; IEA electronic annotation

Genes annotated directly (4):
- IQSEC2 (IQ motif and Sec7 domain ArfGEF 2): involved in, IBA
- IQSEC3 (IQ motif and Sec7 domain ArfGEF 3): involved in, IBA
- RNF216 (ring finger protein 216): involved in, IBA
- TAMALIN (trafficking regulator and scaffold protein tamalin): involved in, IBA; IEA

Genes annotated directly: involved in, IEA (8):
- ARC (activity regulated cytoskeleton associated protein)
- ATAD1 (ATPase family AAA domain containing 1)
- DRD4 (dopamine receptor D4)
- HIP1 (huntingtin interacting protein 1)
- NCDN (neurochondrin)
- OPHN1 (oligophrenin 1)
- RABEP1 (rabaptin, RAB GTPase binding effector protein 1)
- VAC14 (VAC14 component of PIKFYVE complex)
